GO term: hypotaurine monooxygenase activity
Species: Bos taurus
Database: Gene Ontology annotations
Description: Catalysis of the reaction: H+ + hypotaurine + NADPH + O2 = H2O + NADP+ + taurine.
Identifier: GO:0047822
Synonyms: hypotaurine dehydrogenase activity
Parent terms: is a oxidoreductase activity, acting on paired donors, with incorporation or reduction of molecular oxygen, NAD(P)H as one donor, and incorporation of one atom of oxygen
Aspect: molecular function
Evidence codes: IEA electronic annotation; ISS sequence or structural similarity

Genes annotated directly (3):
- FMO1 (flavin containing dimethylaniline monoxygenase 1): enables, IEA
- FMO3 (flavin containing dimethylaniline monoxygenase 3): enables, ISS; IEA
- LOC100140223 (flavin-containing monooxygenase 5-like): enables, IEA
